# Spcs2

Organism: Mus musculus
Source: miEAA, NPInter mature

microRNAs (6):
- mmu-miR-1958
- mmu-miR-217-5p
- mmu-miR-665-3p
- mmu-miR-703
- mmu-miR-883a-3p
- mmu-miR-883b-3p
